Organism: Mus musculus (genes given as human orthologs)
Source: Harmonizome dataset Allen Brain Atlas Adult Mouse Brain Tissue Gene Expression Profiles
Set type: tissue
Association: gene-tissue associations by differential expression of gene across tissues
Measurement: gene expression by in situ hybridization

High expression (1225):
CYCS, APOM, JAZF1, SRR, RUFY4, NFYB, CASP3, PIANP, FYRD1, RPUSD1, EFHD2, SLC1A1, ZMYND15, FGL1, BAG4, VPS52, PCIF1, NTRK3, HINT3, PDGFA, PFKL, DPH7, TSPEAR, TPI1, MYCT1,
DISC1, PSTK, KARS1, JMJD4, PRKCI, CELSR2, POLR3D, MTERF4, C11orf97, SNX10, EFL1, ERICH6, MMP16, CCDC181, ADAM20, COX17, ACVR1B, MUC5B, PEX5, SEC63, GARIN5A, FAT1, ZC3H18, PSMD8, PHYHIPL,
TMEM120B, ASXL3, ZNF446, RALB, SORCS3, RMND1, ZNF697, IL27, TRMT61A, MBD2, COX19, POLR2K, TCTN2, SLC25A44, MACROD2, PSMD10, PPM1K, SAMD4B, MRPL58, LRRIQ1, PRICKLE2, MCEMP1, TCEA3, COL20A1, TRRAP,
FBXO42, HSPA1L, CLPS, FANCG, ANKS3, ADGRL2, RAB1A, ANAPC13, COX7A2, STK25, FGD2, FBF1, SLC68A1, ZNF879, DKK2, NUDT1, MND1, APBA2, KIFAP3, DNAJC17, LRRC41, ERCC4, OR2T8, DNAAF6, COMMD10,
WASF3, RAB9A, MAPK8IP2, STUB1, STMN2, C19orf67, PALM2AKAP2, EIF2B4, HINT2, PRR14, C10orf62, RAB12, NXT1, UCHL5, GRID1, B4GALT6, FBXO45, TYROBP, RYBP, SNX18, HMBS, ENSA, SPACA1, GNAI1, FBXO27,
NUDT14, DRC4, ALKBH8, ZFYVE27, SEMA6B, GRPR, PPP1R3C, F7, GLIS1, EHBP1, WDR33, MAST3, ERAP1, OR11H6, LRWD1, SV2B, DCT, KLC1, KCTD11, CCDC73, LACTB, SAPCD2, TTC33, CNOT7, GMIP,
NQO1, WWC1, ANKRD33B, OLFM1, ECHDC2, SNRNP35, USP10, OCRL, CYB5A, ADAMTS8, CHD5, SLITRK5, ARHGEF5, MAT2B, AGER, PADI1, TRIM60, MRPS21, DPP10, EVC2, ERP27, BNIP1, KLHL41, FUT1, BRAP,
MYH3, BRPF3, LRRN4CL, MCEE, PDGFD, TEX10, MGAT2, FBXO21, MXD4, ADGRB1, CFAP36, ENTPD7, LRRC59, MRM3, ATL1, ARK2C, SIRPA, KIFC1, DPF1, REX1BD, FBXO6, LSM14B, ITGA2B, EIF1AY, PAICS,
ADORA2B, CELA2A, TNR, HIRA, RNF25, DAB2IP, ARFIP2, ACTR2, NVL, CAP1, FMN2, CNOT1, GMEB1, EXTL1, LENG9, HSD17B14, RBM15B, EBNA1BP2, TIMM8B, NOL4, N4BP2L2, AMZ1, NDST2, PIK3R5, MEP1A,
FRAS1, SAMD15, YAP1, ACTN4, NCAM2, MRPL44, GNB1, LRRC73, PEBP1, AP5Z1, SYNPO2L, BNIP3, CPLX4, ALKBH1, CBFA2T2, UCP3, BFSP1, UBE2Q1, MZB1, CCKBR, ZNF292, RARS2, TRIM45, GCC2, ZNF410,
EP300, GUCY1B1, MED9, EGR4, RTL1, ZNF846, BLM, KCNMB3, HNRNPF, ATP1B1, GADD45B, B3GNT3, LOC102723545, EFCAB6, KRT73, CDYL2, PDC, GRIA3, PICK1, CLIC5, RTN3, LOC101929327, GTF2A1, SHMT1, MAP1S,
ARHGDIA, ARID4A, CKLF, MAP3K10, SSBP3, GPR19, MSH4, UGT2B10, TAPBP, ABCB11, TLX2, ILKAP, VKORC1L1, SMAGP, POC1A, VPS4A, GARIN2, RPS25, USP1, ZKSCAN8, ODAPH, MICU1, TRIB2, OGA, SZRD1,
BCL7C, MICAL1, WRAP53, TYW2, CYB5B, DTX4, LYZL1, AFDN, KIAA0319, DDX10, MORC2, GAP43, CCNT1, SLC4A10, MYOG, THOP1, YJU2, MOB1A, MYO9A, SDHA, SNX3, KLF10, HYCC1, ZWINT, CSTF3,
CEP55, AGA, LHFPL1, AMBN, GIPR, ELL, B3GAT1, TWIST2, FNTB, TXNL4B, ZW10, FLOT2, PIK3R1, TMEM138, C12orf42, SORL1, PTRH2, FAM241B, IKBKB, MBD1, TAOK1, DPP3, FBXO34, PRKAG2, REEP3,
COMMD3, GNG10, PMM1, ZNF32, BMP4, PRRC2B, POLR2B, PITX3, CNNM3, GCC1, TXN2, SMOC2, CMKLR1, NWD2, PDIA3, PDE6H, ZNHIT2, LGI1, URB1, RTN4RL1, FBXO22, DIABLO, ESPNL, RNF146, DNAJC8,
DUSP29, CDK9, AP2M1, RBM7, ECD, LPP, DDIT4, SAA1, MACC1, HOOK2, SLC25A23, TARM1, SPACA3, TMEM38A, TUBB2A, UBALD2, MAGI3, RNF138, NAALADL2, GRIK5, NFATC4, FKBP8, DYRK1A, SBNO1, FAM171A2,
METAP2, CCDC70, PXMP2, OR13C8, XTBD1, AP3S1, CDC42SE2, NUCB2, EXOSC6, FCSK, GPR143, BTRC, FANCL, DDA1, HNRNPUL2, CLEC5A, TMOD4, MYO10, FAM124A, CHMP1A, BOP1, OTC, RAD54L, HEBP1, HELQ,
ZC3H12A, FAM234A, OTUD6A, TTLL1, C1QBP, ABTB1, AQP3, SLC22A24, TMEM181, NDUFA7, THRAP3, GOLGA2, COMMD4, EPHA5, ATAD2B, AARS1, SUSD3, RNASE6, BMAL2, STARD7, BCCIP, CIMIP6, CERS5, COX6B2, DBX2,
ZNF777, ANKRD26, SLC25A51, PCNX2, SH3BGRL3, RTF1, ATP2B4, VPS8, BCL2L2, IKZF5, SMNDC1, ZBTB2, TMCC2, ASIC4, CCN3, DNAJA1, RER1, KATNAL1, CCDC83, KICS2, IL18R1, RDH16, CASC3, DRC5, MAP6,
TSLP, PRKCB, GPRC6A, OR11L1, YPEL2, ARL15, ENTPD5, ADIPOQ, MFAP1, GPR85, DOLPP1, FOXD2, TMA7, C10orf90, TUBGCP2, ARHGAP32, SOX18, MINDY4, PCDHB4, GASK1A, SLC30A4, RNF215, HERC4, RNF130, FKBP14,
C2orf69, BZW2, PRICKLE3, DNAJC21, TBCCD1, NPBWR1, LNPEP, NAA16, PSMB3, SRP68, ZNF623, ARL5C, AMBP, RNF181, IER5L, ACO1, ACACB, CLTA, UBE2R2, GALNT11, RNASE1, CACNB1, DDX54, DOK5, AMMECR1L,
ELOA, DLGAP3, RAB11FIP3, IFT56, NELFE, PARP9, CD72, HAPSTR1, SLC30A3, ACTG1, DHH, CRY2, WFS1, ELK1, C6orf141, CTNND2, HES2, ZFAND4, PRLHR, CCDC148, CCHCR1, PYROXD1, WDR74, TRARG1, S100A4,
UBIAD1, TXNDC9, PCLAF, MDC1, PEX11G, PRSS12, BRK1, GADL1, OR4D6, SYNJ2, HAO2, IFT57, ZNF148, SPG11, UTP4, MAPK14, NOCT, MRAS, ZCCHC9, GNAT2, FPGT, MPP2, NAV1, NAF1, TPPP,
UEVLD, ANKRD61, POLR2E, FBN2, SLC17A4, ZNF704, NEURL1, PHF14, DPM2, PPM1M, SLC35F5, CHRND, ADGRA2, ZBTB10, UBAC1, RMND5B, METRNL, ADGRL1, WDR12, PITHD1, PRPF39, TCEAL5, MATN3, IL17A, PRSS16,
BRWD3, CAMSAP2, LINS1, KNG1, PCSK2, MRPL40, GNB5, NUDT9, S100A9, RPN1, OR4M1, MNX1, DNASE2B, ZFP42, RNF2, TMEM231, LRRC57, SUMO1, TFDP1, XKR5, CARM1, KLK5, VPS26C, FOXP3, SPC24,
STN1, TSC2, FLOT1, CASP7, PPP4R1, SMPD4, SPMIP3, MYO3A, RAB6A, IL18BP, MYH11, TMEM150C, SEC16A, SNX12, HDDC3, ACP3, NSMCE4A, NR2F1, HPS4, ARMC8, CD19, EMP2, ABCC1, ZC3H4, PGAP3,
RSPH4A, WNT11, SLC34A2, ARTN, ATAD2, RBM5, GPATCH1, PPP1R13B, E2F4, LRRC66, CLDN9, SH3GL3, BBC3, CCNA1, RAD18, CASQ1, SLCO4A1, RABIF, CCDC166, EIF3C, CCDC54, MEAF6, GPR150, PPIC, SYCE1,
LRFN4, AK5, KRT77, GPR84, ZNF830, VAMP7, PPP1R37, ATF6, FBXO16, WDR47, NT5C2, FAM131B, ADAMTS20, R3HDML, CLEC1A, NAGK, SLC17A5, SIX1, HCAR1, PEAK1, DKKL1, EXT2, ACSS3, NFKBIL1, FAM171B,
ZBTB22, CCDC22, ASTL, GALNT5, C4orf50, MED10, ECM1, KCTD14, KRI1, TSLIG3B, MPDZ, PSEN2, ZBTB24, NAA60, PHTF2, LSM1, NIFK, C5orf52, FOXK1, PRX, GALK2, SRPK3, ST6GALNAC4, E2F7, ENC1,
TMEM247, HPDL, MGAT5B, ANKRD2, MSLN, BID, ST14, CNBD2, CCDC59, CLINT1, RUFY1, SUGCT, CNR2, PRR15L, SOS1, WDR18, TMEM9B, CYP1A2, CCNG2, ADH5, USP46, VPS35, CRTAM, CCL5, KIAA1549L,
MEF2B, CRTC2, TP53I11, SLC12A9, DACT2, ARF3, TECPR2, NAA10, PYY, NEDD8, SARS2, BMP8A, TNNT3, REN, DHRS3, RFX6, TSSK3, SHC2, SYT16, AFG1L, CNFN, CREB3L4, DLG3, NMT2, SPPL2C,
SPP2, PHACTR1, METTL3, BRI3, BTAF1, SELPLG, MARCHF1, DUT, BLZF1, XPO7, RAG1, ENY2, PPP3R1, SYT1, CLEC10A, BUD13, POMK, TERF1, CWC25, LRRTM3, ANGPTL7, GBP5, HOXC11, NECTIN3, TIPE2,
SEC22A, ARHGAP26, ALG6, KPNA1, OR10P1, NEURL4, SLC4A11, MAPK1, DMC1, DCAF12L2, CBY3, IHO1, ZNF365, ROCK1, ARL5A, SCN11A, RCCD1, CTDNEP1, RNF217, PPP1R3F, PCDHB14, ACSL4, USH1C, MIOS, TPR,
FHL2, TRMT5, AGMAT, ODAD3, STARD3, GRAMD1B, GALNT18, PSMD12, MAGI2, LYSMD4, FDXACB1, SERF2, HOXD13, PGBD1, CORO1A, CLBA1, ARSJ, GLMP, TARDBP, GPA33, TMCO5A, SCUBE1, SLC35G6, KRT23, DYRK2,
PCK2, PCSK9, MAPK8, RPF2, VSTM2B, SMTNL1, XKR7, PNLIPRP1, SLC5A6, MYRIP, FKTN, RNF38, CDH10, OR6F1, YPEL3, IRF2BPL, POU5F1, NLRP4, FGR, MARCHF9, ZNF395, RNF214, SMIM8, IL6, PRELID3B,
DSN1, CCNH, SLC39A10, CPNE6, PAOX, IRX6, MINDY2, HEBP2, CEP89, UCMA, HNF1A, PPP1R21, EFNB1, IGF2BP2, SNAP25, IGSF1, CEND1, C5orf34, PSRC1, DAP3, C12orf71, PALM3, SENP3, ASPSCR1, MED24,
CGA, MEGF9, NAT14, NUP35, TBL1XR1, FCRL5, CCDC57, FBXL19, SNAPC3, HOXB3, MAP9, SYT17, ASGR1, PIGK, SSR4, SLC26A2, FGA, CACNG3, METTL4, RALGAPA1, REM2, FAM110D, ADAP1, LAT2, CRK,
GIMAP8, ST6GAL2, RASAL1, CAVIN2, CPEB1, KBTBD11, TRAPPC6B, EPHA3, SCYL3, IRGC, TREM2, MPIG6B, SACK1H, PDE4B, NOAZFP, PDCD4, TAF6, OR2T1, CNGB3, POLR1D, FAM32A, SIRT5, DNAJC13, GTF2H2, C1orf116,
SF3A1, GCK, ESS2, PTRH1, FLNC, DDRGK1, EED, ZBTB48, TVP23B, DTNA, CDC25A, POC5, PTGES, ELK3, CYLD, LRRC32, EPHB4, LRRC4C, DCAF17, HSPA4, MRPL27, C1orf162, GNG2, SELENOT, JAML,
MSL2, ADGRF3, APOB, OSTM1, TTYH3, FETUB, KCTD17, DR1, HAAO, KRT28, CUL7, CATSPERB, KEL, THY1, RPL5, ABHD16A, SETD2, CIC, OSCP1, SKAP1, SMG1, ADAM10, TP53INP1, FYN, PPFIA3,
BKGD, SPTLC3, AGGF1, HSP90AB1, MOB1B, DCTN3, DNAH14, TAF7L, C17orf58, PODN, ERLEC1, DUSP19, TTLL6, LUC7L2, IFRD1, KYNU, CHKA, TRAPPC1, NR1I3, HIPK3, AGXT, GLP2R, SRBD1, ATP4A, POLR3C,
PSMA5, SERPINA1, RAB43, CDC6, EIPR1, POLM, FSTL3, KCNH5, RGN, GSTM2, GPR158, EMILIN3, RBM22, TRIM11, IRF5, L2HGDH, ENDOV, RFX3, SDF2L1, NLE1, MMADHC, TMEM131, SERTAD3, ITPA, CCL21,
DIDO1, COX11, NANOS2, METTL23, UNC119B, ACVR2A, RBBP4, OSBPL10, KCNV2, HEATR3, BNIPL, DKC1, TMEM179, DHPS, WRAP73, GPRIN1, BTN1A1, MRPL17, AQR, ACVR1C, PPP4R2, TMEM221, CDKN2AIP, DHX38, ZNF628,
RGS18, SYNC, LILRB3, SIGLEC1, BACC1, ADAD1, ANKEF1, EID3, HACE1, MBNL2, RALA, KLHL26, PRR15, COMMD3-BMI1, SDR16C5, CYP3A7, YAE1, POLA2, DDAH2, HCRTR2, TCOF1, HERC1, BBIP1, CLIC1, TMEM68,
DUOXA2, PRKCSH, KIFBP, OSGIN2, TOMM40, PROKR1, FSD2, OR1S1, CCR9, UBXN11, MCOLN3, CCDC116, ENAM, WDR41, HDAC4, CCNE1, HCRT, MTDH, ARL11, EPS8L1, IMP3, NSG2, TBC1D20, GLE1, CCBE1,
OPN1LW, CREB1, ZCCHC3, CEP95, GPR68, HOXB13, DHX57, RPS6KB1, ZNF316, REPS2, NOL11, CD8A, SP7, MAPKAPK2, FBXL16, NPAT, RNF151, SORBS2, LARS1, GSTZ1, XRN2, FAM131A, SLC36A2, CCL2, PTS,
ZNF469, PKDREJ, COL9A2, SLC71A1, METTL13, DDN, STRIP1, SPACA4, SCYL2, STRAP, NRAS, NCBP1, DIO3, CLK2, ZBTB34, TXNDC15, EMC2, IPO7, SSB, HESX1, VCP, RIBC2, GBP6, GSDMA, NDEL1,
CHAC2, TMEM132D, NABP2, BCL2L11, DDOST, SSRP1, SPATA25, RAB11FIP2, XIRP2, SBSN, NLRC5, DEDD, SEL1L, ANKRD13C, DLGAP2, OXSM, PGLS, ABI2, PCDHGA11, PACS1, FGL2, EFCAB9, PIK3AP1, TRIL, ENPP6,
IFT172, FAM3C, KAT2A, INTS7, KCNT2, TCTN3, ANTXR2, ZNF706, HSD3B2, TENT2, BRIP1, CCDC175, ATP5F1D, VPS28, PDGFC, TMC1, C12orf56, BFAR, SEPTIN3, FAM171A1, HOXB2, CPA5, ARID5A, KRAS, EIF4G3

Low expression (383):
TMOD2 TRMU ABCA2 TXNRD1 IL31RA GNB3 LVRN GRIA4 INTS4 VEGFA TOB2 UQCRFS1 ANXA4 CRYAB LILRB4 TBC1D16 MFSD2A YOD1 PBLD GPSM3 ANO2 GULP1 CLSTN3 IFITM5 ACSS2
PIAS2 PTGFR FAM221A ERCC6L2 PHAX VWCE IQSEC1 HDLBP NXNL2 AKAP12 RAB20 ITGB1 KIAA1217 LRRC20 FAN1 PHF20 PRPSAP2 MOBP MUC6 OIP5 AMPD3 MC3R SLC38A4 SORD PSMB7
ABAT UBE3D LMTK1 JAM3 SLC39A2 TSPAN2 TRIM32 ID3 SLC22A8 IL36B SOX13 CNTFR TBC1D9B HES7 TMEM225 CYP51A1 TTYH2 PARVA OAZ1 HDAC5 AXDND1 SNRK LYRM9 CLPX AHNAK
OLIG1 ZNF182 ACTL9 SCAMP1 PNKD RAB17 RCAN2 TMEM126B PTGDS GSN RPS2 CAPN2 PIERCE2 SNAPIN PHLDB1 ATP1A4 SRCAP HMGA1 OR51S1 NME8 ZCCHC7 EEF2 ELOVL6 ALDH5A1 PMP22
UBE2U RPS15A PIGN ERMARD ITGAX SIX3 RNF14 GRK2 ABCA3 PTGER3 PLEKHH1 FGF9 ABHD10 RPL19 SCN7A HCN4 PDCD6IP SPAG1 DDIAS CSRP1 CA2 BSG AHCY TMPRSS11F SBK3
TMEM11 AGAP1 CHD6 CLDND2 ITGA3 KLHL18 ATP11C ADAD2 PCYT2 SMARCD2 FADS6 CENPN MAPK15 MLST8 MTCH2 SIX6 CCL25 SERPIND1 MUL1 PCDHB8 USP40 CMA1 DOCK6 GSTP1 TCF12
GATM ARL2BP ASPA WDR31 FASN RPL14 C6orf136 SEMA4D AUH SMARCD3 GJB6 RPS11 NUP58 KLF2 GPAT2 SELENOP FOXD4 ATP2A2 SHKBP1 AIG1 FLNA ADIPOR2 MPI TRIM56 MAPRE3
S100A16 ACBD4 KIRREL2 ATAD5 INKA1 SHD GLRA4 PIDD1 BANF1 RAMP2 CYP2J2 EIF3E MS4A7 ARHGAP12 SLC51A RPL4 FABP12 TMBIM1 SGK1 DPYSL5 TEKTL1 CLASP1 ARHGEF10 NUP98 CDKN3
USP9X CERS2 TSPOAP1 CHAT NACC1 UROD TMEM97 PRPF4 ZFP41 SERINC5 CACNA2D4 TRPM2 TPRA1 NKRF SLC29A2 HS6ST2 HDAC11 GOLPH3L TRMT2B CACNG5 STIL SLC7A6 HDHD2 RPL13 CUL3
CKAP2L CD9 IK PNKP MED18 NACA NIPSNAP1 APBB1 DNAJC18 DNAJC9 MAST1 ANKRD29 B3GALT5 PM20D2 TPCN2 SLC2A1 FBXO36 DDX55 PIP4P2 MARF1 LBH PAIP2 GANAB TMEM184B COL13A1
PANX2 ATP5MJ HADH VMP1 UNC5B RASSF4 IL17RB PNPLA3 ARRDC1 NUDT18 ELAVL2 USP6NL CLIC4 RNF34 FCHSD2 SREBF1 MCAM MFSD6L CDK19 MAG TOMM40L NDUFC1 USP54 RACK1 WIPI2
ATP6V1C1 NARS2 USP8 MAP3K1 STAMBPL1 NT5C3A BRINP3 PPP1R3B FGFR2 OR1M1 PRR5L DENND2B SMC1A SYCP3 STK11 SLU7 PCBP4 C19orf38 SS18L2 NPR2 AHCYL2 UBD DESI1 ELP2 PAGR1
CALHM4 TATDN2 SLC25A27 ATP1B3 PIP5K1B FA2H SLC25A17 DNMT1 RASA1 ACSF3 GPAT4 NUBPL NDUFA9 SDHD CKB RIT2 PI4K2B RNF133 CYTH1 PLA2R1 PGF JUP TAOK2 SOX10 JUN
DOCK10 PIK3R3 RIC8B MBP SAT1 OR6S1 TSPAN8 ATP13A5 CAMP SEZ6L2 PANK4 AMTN ZIC3 KCNH8 OSBPL9 PELO HADHB P3H4 CSDE1 BTBD1 DYNLT3 RRH CTIF SLCO3A1 HEMGN
CYP27A1 ESAM MMP1 OXA1L ATP5MC3 NEFH GDI2 RRN3 ASTN2 MAD2L1 PPP2R5D FEM1B USP35 CARNS1 C5orf15 ANKRD55 UBE2L3 RPRD1A SLC44A1 PDLIM2 NBAS SULT6B1 FAM163A AIFM1 DCLK2
PAPPA2 SLC7A1 RPL10 RGS5 ARRB1 TRIM68 RPS20 RIC8A

Gene set: Agranular insular area, ventral part, layer 1
